Organism: Homo sapiens
Source: Probes & Drugs

Targets (5):
- CYP3A4 (cytochrome P450 family 3 subfamily A member 4): biochemical pActivity 5.45
- CYP1A2 (cytochrome P450 family 1 subfamily A member 2): biochemical pActivity 4.85
- CYP2C9 (cytochrome P450 family 2 subfamily C member 9): biochemical pActivity 5.6
- CYP2C19 (cytochrome P450 family 2 subfamily C member 19): biochemical pActivity 4.85
- RORC (RAR related orphan receptor C): biochemical pActivity 4.95

Compound: PD232396
